# rRNA (uridine-N3-)-methyltransferase activity

Organism: Gallus gallus
Source: Gene Ontology annotations
Aspect: molecular function
Evidence codes: IBA biological aspect of ancestor; IEA electronic annotation

Catalysis of the reaction: S-adenosyl-L-methionine + rRNA = S-adenosyl-L-homocysteine + rRNA containing N3-methyluridine.

Genes annotated directly (2):
- FDXACB1 (ferredoxin-fold anticodon binding domain containing 1): enables, IEA; IBA
- SPOUT1 (SPOUT domain containing methyltransferase 1): enables, IEA

Identifier: GO:0070042
Parent terms: is a N-methyltransferase activity; is a rRNA (uridine) methyltransferase activity
